Gene list: GOBP_FEMALE_GENITALIA_DEVELOPMENT
Species: Homo sapiens
Database: MSigDB 2026.2.Hs, GO biological process
Description: female genitalia development
Exact source: GO:0030540

Members (9):
LHX1, LRP2, NPR2, RBP4, SRD5A1, SRD5A2, STRA6, TACR3, TBX3
